Structure: PVPR
Species: Caenorhabditis elegans
Database: WormBase anatomy annotations
Description: Interneuron, cell body in lumbar ganglion, projects along ventral cord to nerve ring
Identifier: WBbt:0004078
Parent terms: is a PVP

Genes expressed here (28):
- zag-1 (Zinc finger E-box-binding homeobox protein zag-1): WBPaper00055360; WBPaper00060123
- srab-12 (Serpentine Receptor, class AB (class A-like)): WBPaper00024667
- pdf-1 (Pigment dispersing factor homolog pdf-1): WBPaper00041718; WBPaper00060815 | enriched, WBPaper00061340 | uncertain, WBPaper00035124
- mbr-1 (Mblk-1-related factor 1): WBPaper00026753; WBPaper00060815 | enriched, WBPaper00061340
- ida-1 (Receptor-type tyrosine-protein phosphatase-like ida-1): WBPaper00004433
- nhr-67 (Nuclear hormone receptor family member nhr-67): WBPaper00035106
- lin-11 (Protein lin-11): WBPaper00004906; WBPaper00049020; WBPaper00060123 | enriched, WBPaper00061340
- inx-7 (Innexin;Innexin-7): WBPaper00034741
- dgn-1 (Dystroglycan 1): WBPaper00027321 | enriched, WBPaper00061340
- nlp-7 (Neuropeptide-like protein 7): WBPaper00035424 | enriched, WBPaper00061340
- unc-103 (Cyclic nucleotide-binding domain-containing protein;Potassium voltage-gated channel unc-103): WBPaper00005799
- nmgp-1 (Neuronal Membrane GlycoProtein): WBPaper00062210
- ddr-1 (Discoidin domain-containing receptor A): WBPaper00041722 | enriched, WBPaper00061340
- inx-10 (Innexin;Innexin-10): WBPaper00034741
- cam-1 (Tyrosine-protein kinase receptor cam-1): WBPaper00053172
- fmi-1 (Cadherin EGF LAG seven-pass G-type receptor fmi-1): WBPaper00037648; WBPaper00041941 | enriched, WBPaper00061340
- unc-17 (Vesicular acetylcholine transporter unc-17): WBPaper00049020 | enriched, WBPaper00061340
- unc-7 (Innexin;Innexin unc-7): WBPaper00034741
- dve-1 (Homeobox protein dve-1): WBPaper00060123 | enriched, WBPaper00061340
- cho-1 (High-affinity choline transporter 1): WBPaper00049020; WBPaper00060815
- gsr-1 (Glutathione reductase, mitochondrial): uncertain, WBPaper00049591
- lin-41 (Protein lin-41): WBPaper00061922
- unc-30 (Homeobox domain-containing protein;Homeobox protein unc-30): WBPaper00002082; WBPaper00049020; WBPaper00060123 | enriched, WBPaper00061340
- odr-2 (Homolog of Odr-2 (Two);Protein quiver;Protein sleepless): WBPaper00004498; WBPaper00060815 | enriched, WBPaper00061340
- unc-53 (Adapter protein unc-53;Calponin-homology (CH) domain-containing protein): WBPaper00005353 | enriched, WBPaper00061340
- pdf-2 (Pigment dispersing factor homolog pdf-2): uncertain, WBPaper00035124
- npr-17 (putative G-protein coupled receptor C06G4.5): WBPaper00036369; WBPaper00049667 | enriched, WBPaper00061340
- ceh-6 (Homeobox protein ceh-6): WBPaper00040986

Genes expressed here: WBPaper00060123 (14):
- ceh-100 (Homeobox domain-containing protein)
- ceh-18 (Homeobox protein ceh-18;POU domain protein)
- ceh-21 (Homeobox protein ceh-21)
- ceh-30 (Homeobox protein ceh-30)
- ceh-38 (Homeobox protein ceh-38;One cut domain family member)
- ceh-39 (Homeobox protein ceh-39)
- ceh-41 (Homeobox domain-containing protein)
- ceh-44 (Homeobox protein cut-like ceh-44)
- ceh-48 (One cut domain family member)
- ceh-58 (Homeobox domain-containing protein)
- ceh-74 (Homeobox domain-containing protein)
- ceh-82 (Homeobox domain-containing protein)
- ceh-88 (Homeobox domain-containing protein)
- nsy-7 (Transcription factor nsy-7)

Genes expressed here: enriched, WBPaper00061340 (287):
acr-24, ags-3, AH9.4, anat-1, anoh-2, apt-9, arrd-17, arrd-2, arrd-23, arrd-25, attf-4, attf-5, bath-27, ben-1, C03B1.2, C05E11.3, C09F5.3, C10C5.4, C13F10.1, C14A11.5, C15H9.9, C16C10.13, C16E9.2, C17E7.12, C17G10.3,
C25B8.8, C25F6.1, C25F9.10, C29H12.6, C35C5.10, C42D4.18, C48B4.13, C50F4.6, C54G6.3, cah-6, calf-1, cank-26, casy-1, cccp-1, cdka-1, ceh-12, cha-1, clc-19, clec-119, clec-144, clec-52, clip-1, cmd-1, cnb-1, cpar-1,
cpx-1, cutl-18, cyp-37A1, D1086.19, D2023.3, daf-38, dct-15, ddr-2, dhs-17, dmsr-3, dnj-16, dsh-1, dys-1, eat-16, egl-21, epg-5, F09G8.5, F10E7.9, F11C1.7, F13E9.11, F15D3.9, F16F9.1, F21D9.2, F23A7.8, F25H5.10,
F26F12.2, F28E10.1, F32D8.15, F33A8.7, F35H12.6, F36H1.11, F41H10.3, F43C9.2, F43G6.4, F45E1.1, F45E12.6, F52B10.3, F53A10.2, F54B3.4, F54F2.14, F55A4.7, F57C12.2, F57C9.6, fbxb-37, fbxc-20, flp-22, flp-5, ftt-2, glb-13, glb-17,
glb-23, glb-30, glb-7, glb-9, glna-3, goa-1, gogo-1, gpb-1, gpc-2, gst-27, H03G16.5, his-35, his-37, his-41, his-62, hmg-11, hot-3, hpo-34, inpp-1, irk-3, jip-1, jkk-1, jnk-1, K01D12.15, K05F1.6,
K07C11.7, K09E9.1, K10C9.1, kin-4, klp-11, ldb-1, lfi-1, lgc-57, lgc-58, lido-5, lin-17, lin-24, lin-31, lntl-1, lon-2, lurp-1, M02E1.1, M176.5, M28.4, magu-3, marc-5, mau-8, max-1, mct-4, mec-12,
mex-1, mpz-1, mtpn-1, nac-3, ncs-2, nhr-95, nhx-5, nlp-101, nlp-12, nlp-15, nlp-18, nlp-55, nlp-59, nlp-99, nlr-1, npr-19, npr-23, npr-4, npr-44, nrsn-1, nssp-15, nssp-17, nssp-24, nssp-70, nssp-73,
obr-3, ocr-3, osm-9, pas-6, pcdr-1, pgal-1, pghm-1, pgp-14, plx-2, ppk-2, ppm-1.H, ptb-1, ptrn-1, pzls-1, R07A4.2, R07E3.7, R10E11.5, R11A5.3, R12B2.7, R12B2.8, rabi-1, rbf-1, rgs-1, rgs-6, ric-19,
rnp-9, rpm-1, sbt-1, sdz-16, sem-4, shw-1, snf-1, snf-6, snt-3, snt-5, sol-1, spin-4, spp-25, sptl-2, srm-3, sto-4, str-39, T02E1.8, T02E9.5, T04A8.18, T04F8.9, T09B9.3, T10B5.4, T14B4.8, T14G11.1,
T17A3.12, T19C3.3, T25D3.3, T25E4.2, T26E4.9, taf-3, tag-180, tbc-18, tig-2, tpan-1, ttbk-3, ttc-7, ttr-6, twk-14, tyr-2, tyra-3, ubc-17, ubh-1, ubh-2, ubql-1, unc-1, unc-10, unc-104, unc-3, unc-41,
unc-69, unc-79, vab-15, vab-23, W04A8.4, W05H12.1, W07A12.8, W08A12.3, wrk-1, Y105C5A.1268, Y106G6G.2, Y110A2AL.4, Y17G9B.2, Y22D7AR.3, Y39A3B.3, Y39B6A.10, Y40B10A.9, Y43F11A.1, Y47G6A.15, Y48A6C.8, Y48C3A.5, Y51H4A.1, Y51H7C.3, Y54E10BL.3, Y54G2A.26,
Y57G11C.22, Y62E10A.6, Y97E10C.1, Y9C12A.1, ZK1010.10, ZK1320.13, ZK287.1, ZK470.1, ZK652.8, ZK673.11, ZK930.2, znf-474
